Organism: Mus musculus
Source: Gene Ontology annotations
Aspect: molecular function
Evidence codes: IDA direct assay; IEA electronic annotation; ISO sequence orthology

Genes annotated directly (2):
- Nudt16 (nudix hydrolase 16): enables, IDA PMID:20385596; IEA; ISO
- Nudt16l2 (nudix hydrolase 16 like 2): enables, IEA

GO term: dIDP phosphatase activity
Catalysis of the reaction: dIDP + H2O = dIMP + H+ + phosphate.
Identifier: GO:0097383
Parent terms: is a nucleoside diphosphate phosphatase activity
